Factor: NAIF1 (nuclear apoptosis inducing factor 1)
Organism: Homo sapiens
Source: ChIP-Atlas target genes
Method: ChIP-seq peaks within 1 kb of the transcription start site, averaged over public experiments; at most 1,000 genes are listed

Genes ranked by mean peak score (1000):
MBD2, NPAS4, CAPRIN2, XPO7, USP49, TUBE1, FAM229B, YIF1B, MAN1B1, RPGRIP1L, FTO, MSMO1, SRSF1, BACH2, RSF1, AAMDC, DDX42, CCDC47, WDTC1, CEP43, PMS1, ORMDL1, WBP2, DAGLA, EIF4G2,
DICER1, STRBP, PFN2, XKR7, MAP3K1, SRGAP2, RUMY1, WASF2, GOLGA8B, GPR137, BAD, SLC25A25, NAIF1, GSK3B, LRRC23, RUMY3, SERPINI1, PDCD10, SRGAP2B, RUMY4, ALDH18A1, PDE7A, IQSEC3, CTBS, CFAP144,
PDCD2L, ILF2, ARSJ, NUDT3, PHF12, PDE6D, COPS7B, RIPK2, HNRNPA2B1, CBX3, TP53BP1, NFU1, SEPTIN7, FBXW11, DDX17, SOD2, EPC2, CAPN15, DMAC1, IFT172, SLC39A10, GABARAP, TRIM37, CFAP36, ZNF18,
IQCH, AAGAB, DNM2, XRCC5, TAS1R1, NOL9, RPIA, THAP6, MDM2, UQCC3, LBHD1, PLSCR1, COQ10B, CRB1, PSMD8, ARPC2, PUS7L, IRAK4, MTRNR2L2, NEXN, NCAPD2, MRPL51, SNX24, FCSK, GTF3C2,
SRGAP2C, RUMY2, KRR1, HTR5A, C1orf159, SMIM29, LRRIQ3, FPGT-TNNI3K, FPGT, WDR89, DARS2, CENPL, CCDC30, TSC22D2, CPLX2, SLC35E2A, SH3BGR, LCA5L, INSM2, ABCF1, L1CAM, PALS1, HYLS1, RAB37, KPNA5,
CLDN23, LCA5, PBRM1, GNL3, CELSR3, RANBP3, SFXN5, KIF11, RNF168, MRPL54, APBA3, FGFBP3, TMEM59, H4C16, SLC35A3, FGF20, MTRNR2L8, KIFC1, WNK1, DMXL2, LENG9, PPM1D, TRIM2, EFTUD2, DNAAF19,
NXT2, GLRA1, SLC17A5, CD274, L3MBTL3, PET117, KAT14, BOD1L1, MIA2, DUSP7, BARHL1, CCDC7, TMEM69, GPBP1L1, FAM227B, DTWD1, CHGB, EOLA2, MXI1, VPS28, PPP4R3A, PAGR1, DEMA1, BBS12, ARMC8,
ALG14, PRRC2C, STBD1, PSEN2, KDM5D, IL7, HDDC2, EID2, YTHDC1, GTF2B, PTCD3, POLR1A, ABCC6, PNISR, NOP2, TAF1B, TMEM167B, ZNHIT6, PPA2, RBM26, CSTF2, MYL12A, OTUD3, CSTF1, AURKA,
RPA2, CCNL1, BUB3, THAP9, SEC31A, ZNF165, PPP1CB, DLD, RTN3, ZNF782, CCDC107, NAF1, TTLL4, TIMM10B, ARFIP2, CENPF, ZCCHC3, TAF10, SNAP25, SULT6B1, CEBPZOS, PRMT3, TCP1, MRPL18, POLR2D,
NRL, DCAF11, CANX, ASCC1, ANAPC16, HBQ1, SS18L1, AHI1, MAMSTR, ELOF1, P3H2, USPL1, HMGB1, PCNA, CDS2, CNPY2, GTF2IRD2B, LRGUK, SETDB2, CAB39L, ZC3H14, SASH1, LSM2, EPHA10, AATF,
CTR9, H4C12, SLC7A6OS, PRMT7, IPO4, NTSR2, ITGB3BP, EFCAB7, CREM, ETFRF1, DNAI7, PEX3, ADAT2, GDA, MPHOSPH6, GCFC2, MATCAP2, LEMD3, INTS4, RALGAPB, YWHAB, CPZ, LHFPL5, RAB33B, PREPL,
CAMKMT, DTD2, RABGGTA, SNRPD3, GUCD1, TXNDC11, SNX3, RBM28, ZNF451, CXXC1, TMEM254, MRPL44, CASC3, ISOC1, TRMT10A, MTTP, ZNF232, LGALS3, TMEM231, KDM3A, HIPK3, COPB2, HNRNPD, NID1, RSAD1,
PTPRS, H2BC15, H2AC15, SARAF, ANKRD36C, RANBP2, RABL2B, ENOSF1, GOLGA4, GMCL1, H4C11, ZNF571, ZNF540, NUDT9, IRF9, MOB4, POLR2F, C22orf23, ZNF668, ZNF646, HPCA, TTC12, SLCO4C1, IMPA1, TIGD1,
EIF4E2, VKORC1, CC2D2B, TUBD1, RPS6KB1, SNX17, EIF2B4, HECTD1, QTMAN, AIFM1, UBE2Q1, ANKRD36, KLHL7, KNOP1, CCDC92B, PLS1, VGF, NUP153, SGK3, DRG2, UTP14A, TGFA, BCAS2, TSEN2, FGF9,
HEMK2, LOC112694756, CADM2, NUF2, CLYBL, TMEM222, CDIP1, ADI1, ZNF384, OGDHL, NPPB, LOC728392, UBXN2B, EVI5, ICA1, DBI, C2orf76, CBX1, MAGEF1, GDAP1L1, ERCC5, AARS2, CLEC16A, USP32, CERS6,
TNFAIP3, SCAND1, PMS2, PARN, AIMP2, PCNX4, H4C15, H4C14, FANCA, USP36, BLOC1S2, NUDCD2, HMMR, PRPF8, PLGRKT, STAT1, TMEM116, ERP29, MFF, CDC25C, TMEM14B, SPATA33, SNAPC3, GEMIN2, COMMD1,
CCT4, NOL7, DCP1A, TBC1D13, PARP4, IKZF3, CCDC6, NAPA, HMGN4, HES3, RSRC1, WTAP, ODC1, POLR2C, SLBP, KIF23, SRP54, PUM1, CEP295, RPL22, RFC4, EPRS1, TMEM242, SNRPB, KLHL20,
WDR35, PRPF19, CMTR2, NR1D2, NKIRAS1, CCDC88A, SLC35E2B, MRPS23, TINF2, HDAC2, DHDDS, ZFP30, TIPRL, SPOP, TSPYL4, DSE, USP38, NDUFAB1, HAT1, EPM2A, SOWAHC, SEPTIN10, FOXQ1, H2BC17, H2AC17,
E2F6, POLI, NAGK, AIP, USP11, PSMA7, SLC25A21, PSIP1, FAM133B, CENPA, ESCO1, PTPN4, KATNA1, SLC25A40, DBF4, ADO, TEX9, SEC22B, ANAPC11, ALYREF, WDR36, GXYLT1, CALM2, RPL5, RNF139,
MED23, NEK2, BMS1, SMARCD2, RMDN2, WFDC3, SSBP1, MBNL3, MAD2L1, DNTTIP1, STX16, PGRMC2, ALKBH2, STAT3, MYCBP, FANCL, TMX3, RNMT, POLR2J3, GALE, MIMS1, CCDC102B, RPS7, MTFR2, ZNF589,
TOMM34, DPY19L4, SLC39A3, FNDC3A, EMSY, PTPRN, PMVK, PRMT9, DTWD2, CEP120, PLEKHM3, LCMT2, MAPDA, ZKSCAN8, NEURL2, CTSA, ACAP2, TSN, TSGA10, GLTPD2, C2orf15, PPP1R3C, SDHAF3, STT3A, STK36,
RNF25, DALRD3, WASL, WAPL, LAPTM4A, WDR41, MISP3, GPN1, CCDC121, TCFL5, MRPS21, DVL2, LRP2BP, KDM1A, GTF2IRD2, ELP5, CTDNEP1, ANKRD37, TEDC1, POLR2M, TDP2, FAIM, ACOT13, SEC23A, RABGEF1,
CDC73, TRIM27, NFATC4, MPHOSPH8, RBM18, MRRF, KIFC2, ZFTRAF1, MLST8, LATS1, VRK1, G6PC3, ANLN, SKA3, MRPL57, COPS8, TBC1D32, PRMT5, YARS2, PKP4, TMEM248, RAPH1, CACYBP, SLC12A5, POLDIP3,
HDAC4, OTULIN, CRNKL1, CFAP61, FASTKD1, POLR3E, PEX6, TRMU, TECR, SF3A2, PLEKHJ1, NOL11, HSPA9, DNAJB1, ABCA3, LRIF1, CNPY3, SUPT3H, RPL27, RABL2A, RABEP1, GTF3C3, METTL21A, DLAT, COPS7A,
LCLAT1, CHERP, BRMS1L, METTL23, JMJD6, SKA1, SCGN, RNASEH1, ACTL6B, ABCF3, TRIM44, PTPN12, IGFBP4, CTNNB1, BTRC, BCKDHB, ZSCAN12, TACO1, ZNF219, SEZ6, PARK7, FZD1, CNPPD1, SMS, RAD21,
RPL37, ARL14EP, SKIC2, NELFE, ZSWIM7, TTC19, STX18, ZBTB2, RPF1, METTL9, HPS4, ATP5MC2, RPL22L1, PIK3R3, MTF2, LSR, DMXL1, AP4E1, TRMT61B, RNF130, PSMF1, FAM177A1, SYF2, RPL31, GLRB,
CHD1, TOMM6, DDX19A, SYS1, STMN3, LAMTOR3, INTS12, GSTCD, DENR, MAZ, ROBO3, SIGMAR1, STAU1, SF3B6, MTIF2, MRPL3, FAM228B, DDX27, RND3, SUPV3L1, RSPH3, NME1-NME2, NME1, ZNF337, TRERF1,
RPL23, EIF4B, TMEM230, MRNIP, MIDEAS, DNAJC19, MRPL40, HIRA, CDCA7, TRIM36, SPRYD4, KANSL3, EBAG9, NOB1, CIMIP6, ZSCAN32, ZNF174, RTTN, FUS, FASTKD2, ANKEF1, SNRPD1, HEATR5A, ZBTB45, STK4,
ROMO1, NFS1, VTA1, SMYD2, NMBR, CYCS, RFC1, DYNLT3, POLG, ZNG1A, CCDC102A, SCAPER, OXSM, NGLY1, CTSL, PXT1, KCTD20, DDX1, UBOX5, FASTKD5, TRMO, SMG1, PRORP, PPP2R3C, NBPF1,
FAABTP, STRADA, RRN3, CFAP20, SIRT1, USP4, FBXO33, RDH14, MRPS28, KRI1, HERPUD2, DDX18, AFF1, PRKCE, PYGB, PGBD2, IDE, RWDD1, GARS1, FAM162A, MIX23, ZC3H6, LOC100287896, LIPT2, H3C3,
TOMM22, H2BC18, ZNF497, TMEM177, RPP21, UTP11, TTC32, THOC3, SAYSD1, ZFYVE27, TTC7A, NDUFAF5, MCFD2, ILF3, ESF1, ZNF286A, TEC, MAPK8IP2, DUSP18, TTPAL, TPK1, CDC50A, LRRC57, HAUS2, THYN1,
TGDS, TDG, PGD, KIAA1586, BSDC1, ACAD8, DYNLT2, SERPINB9, RAD50, POLE4, NSUN5, NHLRC1, FAM161B, ERMARD, COQ6, SNX11, NANP, GINS1, TM9SF1, MDP1, DNAJC6, RPL3, BBS5, API5, AGL,
SPIDR, SPACA9, AK8, SNRPB2, PHACTR2, NOP9, DHRS1, ZNG1B, SF3A3, PHF1, MMADHC, LYSMD3, INO80B, DPH1, ACAD9, HSPE1-MOB4, HSPE1, HSPD1, DHX40, DHRS4L2, AKTIP, SECISBP2L, NR1H3, MTHFD2L, COX14,
BUD13, ACP2, GORASP2, FITM2, CHRNB2, IFTAP, TMEM63A, CKLF-CMTM1, CKLF, TBC1D30, SPATA7, HMGA1, GNS, KCNK12, TRNAU1AP, TMEM101, RMND1, COPS4, DCPH1, G2E3, COG7, VRK2, ATR, TSC2, SMARCC1,
RPL10A, RABEP2, NTHL1, MYH7B, H1-2, GSS, CNEP1R1, WDR74, SLC45A4, WDR54, USP37, NPRL2, CYB561D2, CNOT9, CDC27, C2orf81, UGP2, SLC35A5, NDUFAF1, ATG3, TMEM106B, TAF8, MSH2, GPSM3, DNAJC10,
ANK1, SLC30A6, PYGO2, LOC101928120, CATSPERG, AAR2, POLR1H, CTDP1, NRDC, EEF1G, TCTN3, SNX14, EIF2B3, TMA16, MARCHF7, CCDC83, ATIC, ZER1, WDR33, CEP131, ASNSD1, ASDURF, WWP1, NT5DC1, LIN54,
EIF2S2, CITED4, TIPIN, SCFD1, RIOK2, LUC7L2, GOPC, FMC1-LUC7L2, FMC1, EFCAB13, TMEM18, SCAF11, PPT1, NCOA5, MRPL38, CRLS1, IST1, BAG6, NUBP1, MAD1L1, TATDN3, NSL1, MANBAL, DSN1, RMND5A,
LRFN2, SGF29, PYURF, PIGY, PCID2, HERC3, DEF6, CUL4A, TIMM21, ERLN, PIGU, FBXO15, STK25, LRRC59, TRAPPC6B, TCAIM, SEC23B, ESYT3, PHAF1, RIOK1, PSMA1, PHF3, IL6ST, DNAJB2, CAGE1,
BHLHA15, ZCCHC7, SIX5, NUP54, MFAP3, GNPDA2, FAM114A2, ZNF843, RAB11FIP1, DNAJB6, CDK5RAP1, ARLN, C2CD4A, ANKAR, ANGEL2, SIRT4, FOXJ3, CDK5RAP3, SLC39A13, PINX1, MORN2, DHX57, ZNF23, THNSL1, PRKRA,
PJVK, NEU4, DNAJC24, DCDC1, COASY, ALS2, ACSL3, UFL1, TMEM127, THOP1, SS18L2, SLC2A4, SGTA, SEC22C, MZT2A, FRG1, CISD1, CIAO1, C2orf69, COMMD2, SUGP2, KAT5, FOXN2, FLOT1, ARMC6
